# protein hexamerization (GO:0034214)

Organism: Homo sapiens
Source: miEAA, GO Annotations indirect mature

microRNAs (315):
hsa-miR-4776-5p hsa-miR-3192-5p hsa-miR-6715a-3p hsa-miR-4725-3p hsa-miR-512-5p hsa-miR-504-5p hsa-miR-4717-3p hsa-miR-5697 hsa-miR-4673 hsa-miR-4781-3p hsa-miR-149-5p hsa-miR-877-3p hsa-miR-6499-3p hsa-miR-6513-5p hsa-miR-363-3p hsa-miR-1285-3p hsa-miR-4793-3p hsa-miR-190a-3p hsa-miR-6878-5p hsa-miR-10b-5p hsa-miR-208b-5p hsa-miR-7977 hsa-miR-1321 hsa-miR-92a-3p hsa-miR-3122
hsa-miR-5687 hsa-miR-335-3p hsa-miR-3913-5p hsa-miR-3133 hsa-miR-32-3p hsa-miR-149-3p hsa-miR-21-3p hsa-miR-5196-5p hsa-miR-4755-3p hsa-miR-450a-1-3p hsa-miR-6894-5p hsa-miR-3652 hsa-miR-548t-3p hsa-miR-6883-5p hsa-miR-193b-3p hsa-miR-6792-3p hsa-miR-874-5p hsa-miR-16-5p hsa-miR-367-3p hsa-miR-132-3p hsa-miR-124-3p hsa-miR-1238-3p hsa-miR-548s hsa-miR-4701-3p hsa-miR-342-3p
hsa-miR-33a-5p hsa-miR-513c-5p hsa-miR-6799-5p hsa-miR-492 hsa-miR-192-5p hsa-miR-221-5p hsa-miR-331-3p hsa-miR-548at-5p hsa-miR-29b-1-5p hsa-miR-4747-5p hsa-miR-1206 hsa-miR-6742-3p hsa-miR-4435 hsa-miR-876-5p hsa-miR-3663-5p hsa-miR-15a-5p hsa-miR-383-3p hsa-miR-4709-5p hsa-miR-508-5p hsa-miR-6860 hsa-miR-214-5p hsa-miR-6720-5p hsa-miR-181d-5p hsa-miR-4645-5p hsa-miR-484
hsa-miR-670-3p hsa-miR-4271 hsa-miR-510-3p hsa-miR-4258 hsa-miR-4732-3p hsa-miR-5690 hsa-miR-3911 hsa-miR-5011-5p hsa-miR-7846-3p hsa-miR-142-5p hsa-miR-4739 hsa-miR-26b-5p hsa-miR-588 hsa-miR-6804-5p hsa-miR-6746-5p hsa-miR-4728-5p hsa-miR-8073 hsa-miR-6736-5p hsa-miR-26a-5p hsa-miR-665 hsa-miR-1250-3p hsa-miR-25-3p hsa-miR-6779-5p hsa-miR-141-3p hsa-miR-6731-5p
hsa-miR-5193 hsa-miR-302f hsa-miR-3689b-3p hsa-miR-548e-5p hsa-miR-374a-5p hsa-miR-1-3p hsa-miR-6821-3p hsa-miR-661 hsa-miR-6771-5p hsa-miR-143-5p hsa-miR-6508-3p hsa-miR-6893-5p hsa-let-7e-5p hsa-miR-208a-5p hsa-miR-3664-5p hsa-miR-146b-3p hsa-miR-186-5p hsa-miR-122-5p hsa-miR-215-5p hsa-miR-514b-5p hsa-miR-2052 hsa-miR-183-5p hsa-miR-103a-3p hsa-miR-660-3p hsa-miR-21-5p
hsa-miR-500a-5p hsa-miR-30b-3p hsa-miR-6843-3p hsa-miR-181c-5p hsa-miR-4421 hsa-miR-4638-5p hsa-miR-5189-5p hsa-miR-4649-3p hsa-miR-6864-5p hsa-miR-4804-5p hsa-miR-4668-5p hsa-miR-6749-3p hsa-miR-196a-3p hsa-miR-1285-5p hsa-miR-766-3p hsa-miR-30a-5p hsa-miR-7847-3p hsa-miR-6499-5p hsa-miR-7160-5p hsa-miR-5590-3p hsa-miR-548ay-3p hsa-miR-1298-3p hsa-miR-6788-5p hsa-miR-3187-5p hsa-miR-4325
hsa-miR-3160-5p hsa-miR-424-3p hsa-miR-607 hsa-miR-4726-5p hsa-miR-222-3p hsa-miR-4293 hsa-miR-4465 hsa-miR-631 hsa-miR-767-5p hsa-miR-6840-3p hsa-miR-6888-3p hsa-miR-3165 hsa-miR-30e-5p hsa-miR-4430 hsa-miR-219b-3p hsa-miR-6848-3p hsa-miR-122-3p hsa-miR-196b-5p hsa-miR-765 hsa-miR-4267 hsa-miR-155-5p hsa-miR-3944-5p hsa-miR-3187-3p hsa-miR-4292 hsa-miR-363-5p
hsa-miR-6131 hsa-miR-6864-3p hsa-miR-4284 hsa-miR-548aa hsa-miR-1272 hsa-miR-1305 hsa-miR-6741-3p hsa-miR-1228-3p hsa-miR-101-5p hsa-miR-3179 hsa-miR-4302 hsa-miR-5693 hsa-miR-6791-5p hsa-miR-4640-5p hsa-miR-5699-3p hsa-miR-615-3p hsa-miR-873-3p hsa-miR-9-5p hsa-miR-3126-3p hsa-miR-151a-5p hsa-miR-7515 hsa-miR-6884-5p hsa-miR-500a-3p hsa-miR-200a-3p hsa-miR-627-3p
hsa-miR-548as-3p hsa-miR-3679-5p hsa-miR-98-5p hsa-miR-6510-3p hsa-miR-3135b hsa-miR-153-5p hsa-miR-3689a-3p hsa-miR-181a-5p hsa-miR-6811-3p hsa-miR-6758-3p hsa-miR-7851-3p hsa-miR-4709-3p hsa-miR-4522 hsa-miR-8085 hsa-miR-372-5p hsa-miR-4490 hsa-miR-326 hsa-miR-4722-5p hsa-miR-6808-5p hsa-miR-659-5p hsa-miR-6821-5p hsa-miR-504-3p hsa-miR-5701 hsa-miR-30c-1-3p hsa-miR-4701-5p
hsa-miR-4691-5p hsa-miR-3155a hsa-miR-1914-5p hsa-miR-6776-5p hsa-miR-6849-3p hsa-miR-887-5p hsa-miR-4679 hsa-miR-10a-5p hsa-miR-3675-3p hsa-miR-6089 hsa-miR-6745 hsa-miR-371a-5p hsa-miR-324-3p hsa-miR-3120-5p hsa-miR-4535 hsa-miR-1297 hsa-miR-3689c hsa-miR-1827 hsa-miR-6783-5p hsa-miR-4478 hsa-miR-335-5p hsa-miR-184 hsa-miR-106b-5p hsa-miR-6732-3p hsa-miR-125a-5p
hsa-miR-191-5p hsa-miR-30d-5p hsa-miR-7151-3p hsa-miR-490-3p hsa-miR-30c-2-3p hsa-miR-151b hsa-miR-92b-3p hsa-miR-4756-5p hsa-miR-6514-3p hsa-miR-1295a hsa-miR-3178 hsa-miR-1276 hsa-miR-6785-5p hsa-miR-542-3p hsa-miR-454-3p hsa-miR-7703 hsa-miR-340-5p hsa-miR-30b-5p hsa-miR-4694-3p hsa-miR-939-3p hsa-miR-548c-3p hsa-miR-3929 hsa-miR-520f-5p hsa-miR-5698 hsa-miR-3672
hsa-miR-221-3p hsa-miR-548ap-3p hsa-miR-7106-5p hsa-miR-5704 hsa-miR-6780b-5p hsa-miR-4779 hsa-miR-339-5p hsa-miR-6790-3p hsa-miR-4768-3p hsa-miR-4719 hsa-miR-4524a-3p hsa-miR-4774-5p hsa-miR-4290 hsa-let-7b-5p hsa-miR-3936 hsa-miR-6512-3p hsa-miR-510-5p hsa-miR-330-3p hsa-miR-24-3p hsa-miR-4653-3p hsa-miR-181b-5p hsa-miR-6861-3p hsa-miR-6771-3p hsa-miR-4747-3p hsa-miR-548at-3p
hsa-miR-4716-5p hsa-miR-3167 hsa-miR-1273h-5p hsa-miR-1262 hsa-miR-940 hsa-miR-3661 hsa-miR-612 hsa-miR-485-5p hsa-miR-30c-5p hsa-miR-6780a-5p hsa-miR-1185-5p hsa-miR-4742-3p hsa-miR-5680 hsa-miR-32-5p hsa-miR-3155b
